Disease: autosomal recessive distal hereditary motor neuronopathy 7
Species: Rattus norvegicus
Database: Alliance of Genome Resources disease annotations
Description: An autosomal recessive distal hereditary motor neuronopathy characterized by onset of lower leg weakness in the first decade and that has material basis in homozygous or compound heterozygous mutation in the VWA1 gene on chromosome 1p36.
Identifier: DOID:0081426
Synonyms: distal hereditary motor neuropathy, autosomal recessive 7; hereditary motor neuropathy with myopathic features; HMNMYO; HMNR7
Parent terms: is a autosomal recessive distal hereditary motor neuronopathy; is a muscular dystrophy
Evidence codes: IEA electronic annotation

Associated genes (1):
- Vwa1 (von Willebrand factor A domain containing 1): implicated via orthology, IEA based on VWA1 (Hsa)
